ZNF148
Homo sapiens, Enrichr library Transcription Factor PPIs

Set type: proteins that physically interact with the named protein or belong to its complex

Genes (16):
- EP300 (EP300 lysine acetyltransferase)
- SUMO2 (small ubiquitin like modifier 2)
- HDAC3 (histone deacetylase 3)
- ATM (ATM serine/threonine kinase)
- CAVIN1 (caveolae associated protein 1)
- TP53 (tumor protein p53)
- NOC4L (nucleolar complex associated 4 homolog)
- UBC (ubiquitin C)
- TRRAP (transformation/transcription domain associated protein)
- MAPK14 (mitogen-activated protein kinase 14)
- STAT3 (signal transducer and activator of transcription 3)
- ELAVL1 (ELAV like RNA binding protein 1)
- RXRG (retinoid X receptor gamma)
- HDAC4 (histone deacetylase 4)
- HDAC1 (histone deacetylase 1)
- ZNF316 (zinc finger protein 316)
